Organism: Macaca mulatta
Source: Gene Ontology annotations
Aspect: molecular function
Evidence codes: IBA biological aspect of ancestor; IEA electronic annotation; ISS sequence or structural similarity

Genes annotated directly (3):
- GNS (glucosamine (N-acetyl)-6-sulfatase): enables, IBA; IEA
- SULF1 (sulfatase 1): enables, IEA; ISS; IBA
- SULF2 (sulfatase 2): enables, IEA; IBA

GO term: N-acetylglucosamine-6-sulfatase activity
Catalysis of the hydrolysis of the 6-sulfate group of the N-acetyl-D-glucosamine 6-sulfate units of heparan sulfate and keratan sulfate.
Identifier: GO:0008449
Synonyms: N-acetylglucosamine-6-sulphatase activity
Parent terms: is a sulfuric ester hydrolase activity
